# Learning Disorders

Organism: Homo sapiens
Source: DisGeNET, curated associations
Class: Mental or Behavioral Dysfunction

Associated genes (29):
- ACHE (acetylcholinesterase (Yt blood group)): score 0.30; CTD; 1 papers
- APOD (apolipoprotein D): score 0.30; CTD; 1 papers
- APP (amyloid beta precursor protein): score 0.30; CTD; 8 papers
- BCL2 (BCL2 apoptosis regulator): score 0.30; CTD; 1 papers
- GRIA1 (glutamate ionotropic receptor AMPA type subunit 1): score 0.30; CTD; 1 papers
- HMOX1 (heme oxygenase 1): score 0.30; CTD; 1 papers
- HTR1A (5-hydroxytryptamine receptor 1A): score 0.30; CTD; 1 papers
- HTR7 (5-hydroxytryptamine receptor 7): score 0.30; CTD; 1 papers
- IL1B (interleukin 1 beta): score 0.30; CTD; 1 papers
- IL1RN (interleukin 1 receptor antagonist): score 0.30; CTD; 1 papers
- MAPT (microtubule associated protein tau): score 0.30; CTD; 2 papers
- MECP2 (methyl-CpG binding protein 2): score 0.30; CTD; 1 papers
- NF1 (neurofibromin 1): score 0.30; CTD; 1 papers
- PRKN (parkin RBR E3 ubiquitin protein ligase): score 0.30; CTD; 1 papers
- PDE1B (phosphodiesterase 1B): score 0.30; CTD; 1 papers
- PNOC (prepronociceptin): score 0.30; CTD; 1 papers
- POR (cytochrome p450 oxidoreductase): score 0.30; CTD; 1 papers
- PSEN1 (presenilin 1): score 0.30; CTD; 1 papers
- SYP (synaptophysin): score 0.30; CTD; 1 papers
- TH (tyrosine hydroxylase): score 0.30; CTD; 2 papers
- TLR4 (toll like receptor 4): score 0.30; CTD; 1 papers
- TRH (thyrotropin releasing hormone): score 0.30; CTD; 1 papers
- VEGFA (vascular endothelial growth factor A): score 0.30; CTD; 1 papers
- KL (klotho): score 0.30; CTD; 1 papers
- SIGMAR1 (sigma receptor chaperone 1): score 0.30; CTD; 1 papers
- MICU1 (mitochondrial calcium uptake 1): score 0.30; CTD; 1 papers
- SLC17A7 (solute carrier family 17 member 7): score 0.30; CTD; 1 papers
- SLC17A6 (solute carrier family 17 member 6): score 0.30; CTD; 1 papers
- CAMKMT (calmodulin-lysine N-methyltransferase): score 0.30; CTD; 1 papers

UMLS: C0023186
